Eye-ciliary Body
Homo sapiens, Enrichr library Tabula Sapiens

Set type: marker genes of a cell type
Resource: https://tabula-sapiens-portal.ds.czbiohub.org/

Genes (99):
- A2M (alpha-2-macroglobulin)
- ACTA2 (actin alpha 2, smooth muscle)
- ADIRF (adipogenesis regulatory factor)
- ATF3 (activating transcription factor 3)
- ATP2A2 (ATPase sarcoplasmic/endoplasmic reticulum Ca2+ transporting 2)
- B2M (beta-2-microglobulin)
- BTG2 (BTG anti-proliferation factor 2)
- C11orf96 (chromosome 11 open reading frame 96)
- CALM1 (calmodulin 1)
- CHRM3 (cholinergic receptor muscarinic 3)
- CLU (clusterin)
- CRYAB (crystallin alpha B)
- CSRP2 (cysteine and glycine rich protein 2)
- DDX5 (DEAD-box helicase 5)
- DIO2 (iodothyronine deiodinase 2)
- DNAJB1 (DnaJ heat shock protein family (Hsp40) member B1)
- DSTN (destrin, actin depolymerizing factor)
- EEF1A1 (eukaryotic translation elongation factor 1 alpha 1)
- EGR1 (early growth response 1)
- EIF1 (eukaryotic translation initiation factor 1)
- FAU (FAU ubiquitin like and ribosomal protein S30 fusion)
- FOS (Fos proto-oncogene, AP-1 transcription factor subunit)
- FOSB (FosB proto-oncogene, AP-1 transcription factor subunit)
- FTH1 (ferritin heavy chain 1)
- FTL (ferritin light chain)
- GADD45B (growth arrest and DNA damage inducible beta)
- GAPDH (glyceraldehyde-3-phosphate dehydrogenase)
- H3-3B (H3.3 histone B)
- HNRNPU (heterogeneous nuclear ribonucleoprotein U)
- HSP90AA1 (heat shock protein 90 alpha family class A member 1)
- HSP90AB1 (heat shock protein 90 alpha family class B member 1)
- HSPA1A (heat shock protein family A (Hsp70) member 1A)
- HSPA1B (heat shock protein family A (Hsp70) member 1B)
- HSPA6 (heat shock protein family A (Hsp70) member 6)
- HSPA8 (heat shock protein family A (Hsp70) member 8)
- HSPB1 (heat shock protein family B (small) member 1)
- IFITM3 (interferon induced transmembrane protein 3)
- JUN (Jun proto-oncogene, AP-1 transcription factor subunit)
- JUND (JunD proto-oncogene, AP-1 transcription factor subunit)
- KLF2 (KLF transcription factor 2)
- LMNA (lamin A/C)
- MAP1B (microtubule associated protein 1B)
- MT-ATP6 (mitochondrially encoded ATP synthase 6)
- MT-CO1 (mitochondrially encoded cytochrome c oxidase I)
- MT-CO2 (mitochondrially encoded cytochrome c oxidase II)
- MT-CO3 (mitochondrially encoded cytochrome c oxidase III)
- MT-CYB (mitochondrially encoded cytochrome b)
- MT-ND1 (mitochondrially encoded NADH dehydrogenase 1)
- MT-ND2 (mitochondrially encoded NADH dehydrogenase 2)
- MT-ND3 (mitochondrially encoded NADH dehydrogenase 3)
- MT-ND4 (mitochondrially encoded NADH dehydrogenase 4)
- MT-ND4L (mitochondrially encoded NADH 4L dehydrogenase)
- MT-ND5 (mitochondrially encoded NADH dehydrogenase 5)
- MYH11 (myosin heavy chain 11)
- MYL9 (myosin light chain 9)
- MYLK (myosin light chain kinase)
- MYOC (myocilin)
- NR4A1 (nuclear receptor subfamily 4 group A member 1)
- NUDT4 (nudix hydrolase 4)
- PCP4 (Purkinje cell protein 4)
- PLCB4 (phospholipase C beta 4)
- PPP1R12A (protein phosphatase 1 regulatory subunit 12A)
- PPP1R12B (protein phosphatase 1 regulatory subunit 12B)
- PRUNE2 (prune homolog 2 with BCH domain)
- PTMA (prothymosin alpha)
- RGS2 (regulator of G protein signaling 2)
- RGS5 (regulator of G protein signaling 5)
- RHOB (ras homolog family member B)
- RPL12 (ribosomal protein L12)
- RPL19 (ribosomal protein L19)
- RPL21 (ribosomal protein L21)
- RPL3 (ribosomal protein L3)
- RPL30 (ribosomal protein L30)
- RPL32 (ribosomal protein L32)
- RPL34 (ribosomal protein L34)
- RPL37 (ribosomal protein L37)
- RPL37A (ribosomal protein L37a)
- RPL41 (ribosomal protein L41)
- RPLP1 (ribosomal protein lateral stalk subunit P1)
- RPS14 (ribosomal protein S14)
- RPS15 (ribosomal protein S15)
- RPS18 (ribosomal protein S18)
- RPS21 (ribosomal protein S21)
- RPS24 (ribosomal protein S24)
- RPS27 (ribosomal protein S27)
- RPS28 (ribosomal protein S28)
- RPS29 (ribosomal protein S29)
- RPS8 (ribosomal protein S8)
- S100A6 (S100 calcium binding protein A6)
- SELENOM (selenoprotein M)
- SORBS2 (sorbin and SH3 domain containing 2)
- SQSTM1 (sequestosome 1)
- SYNPO2 (synaptopodin 2)
- TPM1 (tropomyosin 1)
- TPT1 (tumor protein, translationally-controlled 1)
- TSC22D1 (TSC22 domain family member 1)
- UBB (ubiquitin B)
- VIM (vimentin)
- ZFP36 (ZFP36 zinc finger CCCH-type)
